PMC10361959-41419 2023 5985 MOESM1 ESM.pdf-933-ZNF496 ZNF496
Homo sapiens, Enrichr library Rummagene transcription factors

Study: PMC10361959
Set type: gene sets mined from supplementary tables of open-access papers
Resource: https://rummagene.com/

Genes (9):
BCAS2, VANGL1, ATP1A1, TIMM17A, TRIM45, VTCN1, REG4, ENTREP3, TRIM33
